phosphatidylserine flippase activity (GO:0140346)
Homo sapiens, miEAA, GO Annotations indirect mature

microRNAs (75):
hsa-miR-1271-5p hsa-miR-128-3p hsa-miR-129-5p hsa-miR-140-3p hsa-miR-154-3p hsa-miR-16-5p hsa-miR-181a-5p hsa-miR-181b-5p hsa-miR-181c-5p hsa-miR-181d-5p hsa-miR-182-5p hsa-miR-193b-5p hsa-miR-196a-3p hsa-miR-197-3p hsa-miR-202-5p hsa-miR-210-3p hsa-miR-211-3p hsa-miR-2278 hsa-miR-29b-1-5p hsa-miR-3074-3p hsa-miR-30a-5p hsa-miR-3121-3p hsa-miR-3170 hsa-miR-335-5p hsa-miR-337-3p
hsa-miR-365a-5p hsa-miR-365b-5p hsa-miR-3692-3p hsa-miR-3919 hsa-miR-3925-5p hsa-miR-3929 hsa-miR-4262 hsa-miR-4468 hsa-miR-4478 hsa-miR-4492 hsa-miR-4498 hsa-miR-4705 hsa-miR-4712-5p hsa-miR-4716-5p hsa-miR-4743-5p hsa-miR-4777-5p hsa-miR-4781-3p hsa-miR-484 hsa-miR-485-5p hsa-miR-487a-3p hsa-miR-5001-5p hsa-miR-5087 hsa-miR-518d-5p hsa-miR-518e-5p hsa-miR-518f-5p
hsa-miR-519a-5p hsa-miR-519b-5p hsa-miR-519c-5p hsa-miR-520c-5p hsa-miR-522-5p hsa-miR-523-5p hsa-miR-526a-5p hsa-miR-5680 hsa-miR-617 hsa-miR-6501-3p hsa-miR-6508-5p hsa-miR-652-3p hsa-miR-675-5p hsa-miR-6832-5p hsa-miR-6855-5p hsa-miR-6884-5p hsa-miR-6890-5p hsa-miR-744-5p hsa-miR-762 hsa-miR-769-5p hsa-miR-770-5p hsa-miR-8067 hsa-miR-9-5p hsa-miR-92a-3p hsa-miR-96-5p
